Organism: Homo sapiens
Source: Probes & Drugs

Targets (5):
- GRK2 (G protein-coupled receptor kinase 2): inhibitor; biochemical pActivity 5.86
- PRKACG (protein kinase cAMP-activated catalytic subunit gamma): inhibitor; biochemical pActivity 6.06
- BRAF (B-Raf proto-oncogene, serine/threonine kinase): inhibitor
- MAPK9 (mitogen-activated protein kinase 9): inhibitor; biochemical pActivity 5.81
- MAPK8 (mitogen-activated protein kinase 8): biochemical pActivity 6.85

Compound: TPKI-97
